Organism: Homo sapiens
Source: Harmonizome dataset DisGeNET Gene-Disease Associations
Set type: disease
Association: gene-disease associations curated from genetic association studies
Measurement: genetic association by data aggregation from genome-wide association and other genetic association studies

Genes (152):
ABCB1 ABCC1 ADAM17 AHR AKT1 ALB ANKRD36B ANPEP ANTXR2 ANXA5 AQP1 ASPSCR1 ATF1 ATR AZGP1 BCL2 BCOR BRCA1 BRCA2 CA9 CASP3 CASP9 CAVIN2 CCL2 CCNB3
CD109 CD274 CD44 CD6 CD63 CD68 CDK4 CDKN2A CIC CLEC11A CLOCK COL11A2 CREB3L1 CREB3L2 CRP CSF2 CSPG4 CTNNB1 CX3CL1 DHCR24 EGFR EIF2AK4 EPAS1 EPHB4 ERBB2
ESRRB EWSR1 F3 FGFR1 FGFR4 FOXO1 FOXP3 FSD1 FSD1L FUS GSK3B HBEGF HIF1A HRAS IGF1 IGF1R IGF2 IRF8 ITGB3 KDR KIT KLLN KRAS KRT20 LAG3
LMNA MAD2L1 MAP2K7 MAPK8IP2 MDM2 MDM4 MET MGMT MINDY4 MITF MLH1 MMP1 MMP8 MMP9 MS4A1 MSH2 MSH3 MST1 MTAP MUC4 MXI1 NME1 NR4A3 NRAS NTRK1
PARP1 PCLAF PDGFRA PECAM1 PIWIL2 PLIN1 POU5F1 PPP1R2C PPP2R5E PRIMA1 PRKDC PROM1 PTEN PTPA PTPRC PVR RAF1 RASSF1 S100A1 S100A4 S100B SELE SELP SERPINA5 SERPINE1
SMUG1 SPP1 SS18 SSX1 SSX2 SSX2B STAT3 STK3 STS SYT1 TACC3 TBC1D9 TFE3 TGFB1 THBD TNF TNFSF10 TP53 TSG101 UQCRH VEGFA VEGFC VGLL3 VIM VIP
XIAP ZNF654

Set: Non-Metastatic Childhood Soft Tissue Sarcoma
Link: https://www.disgenet.org/browser/0/1/0/C3898127
